NFX1 (Homo sapiens): relations recorded in curated interaction databases

NFX1 interacts with ABCF1 (BioGRID) [PMID 31059266]; ACTR1A (BioGRID) [PMID 31059266]; AIFM1 (BioGRID) [PMID 31059266]; ALDOA (BioGRID) [PMID 31059266]; ALYREF (BioGRID) [PMID 31059266]; ANXA5 (BioGRID) [PMID 31059266]; APBA1 (BioGRID) [PMID 33961781]; APBA3 (IntAct/BioGRID) [PMID 28514442, 33961781]; APC2 (BioGRID) [PMID 17267499]; ARCN1 (BioGRID) [PMID 31059266]; ARG1 (BioGRID) [PMID 31059266]; ASCC1 (BioGRID) [PMID 31059266]; ASCC2 (BioGRID) [PMID 31059266]; ASCC3 (BioGRID) [PMID 31059266]; ATAD3B (BioGRID) [PMID 31059266]; ATF1 (BioGRID) [PMID 31059266]; ATXN1 (IntAct) [PMID 32814053]; BCAS2 (BioGRID) [PMID 31059266]; BCLAF1 (BioGRID) [PMID 31059266]; BICD2 (BioGRID) [PMID 28718761]; BMI1 (BioGRID) [PMID 24457600]; BMS1 (BioGRID) [PMID 31059266]; BYSL (BioGRID) [PMID 31059266]; C1orf35 (BioGRID) [PMID 31059266]; CAPRIN1 (BioGRID) [PMID 31059266].
NFX1 interacts with CAPZB (BioGRID) [PMID 31059266]; CCDC88A (BioGRID) [PMID 31059266]; CCDC88C (BioGRID) [PMID 31059266]; CCT3 (BioGRID) [PMID 31059266]; CCT5 (BioGRID) [PMID 31059266]; CCT6A (BioGRID) [PMID 31059266]; CD2BP2 (BioGRID) [PMID 31059266]; CDK9 (BioGRID) [PMID 31059266]; CEP70 (BioGRID) [PMID 31059266]; CFAP141 (BioGRID) [PMID 33961781]; CFL1 (BioGRID) [PMID 31059266]; CHD3 (BioGRID) [PMID 31059266]; CIRBP (BioGRID) [PMID 31059266]; CKAP4 (BioGRID) [PMID 31059266]; CKAP5 (BioGRID) [PMID 31059266]; CKB (BioGRID) [PMID 31059266]; CSNK1E (BioGRID) [PMID 31059266]; CSNK2B (BioGRID) [PMID 33961781]; CSTA (BioGRID) [PMID 31059266]; CUL3 (BioGRID) [PMID 35563538]; DARS1 (BioGRID) [PMID 31059266]; DCTN2 (BioGRID) [PMID 31059266]; DDB1 (BioGRID) [PMID 31059266]; DDX1 (BioGRID) [PMID 31059266]; DDX17 (BioGRID) [PMID 31059266].
NFX1 interacts with DDX39A (BioGRID) [PMID 31059266]; DDX3X (BioGRID) [PMID 29395067, 31059266]; DDX5 (BioGRID) [PMID 17267499, 31059266]; DDX6 (BioGRID) [PMID 31059266]; DHX29 (BioGRID) [PMID 31059266]; DHX30 (BioGRID) [PMID 31059266]; DHX36 (BioGRID) [PMID 31059266]; DHX57 (BioGRID) [PMID 31059266]; DHX9 (BioGRID) [PMID 31059266]; DIMT1 (BioGRID) [PMID 31059266]; DMD (BioGRID) [PMID 17267499]; DMWD (IntAct) [PMID 32814053]; DNAJA1 (BioGRID) [PMID 31059266]; DNMT1 (BioGRID) [PMID 31059266]; DRG1 (BioGRID) [PMID 31059266]; DSC1 (BioGRID) [PMID 31059266]; ECM1 (BioGRID) [PMID 31059266]; EEF1A2 (BioGRID) [PMID 17267499]; EEF1D (BioGRID) [PMID 31059266]; EEF1E1 (BioGRID) [PMID 31059266]; EEF2 (BioGRID) [PMID 31059266]; EIF2A (BioGRID) [PMID 31059266]; EIF2S1 (BioGRID) [PMID 31059266]; EIF2S2 (BioGRID) [PMID 31059266]; EIF2S3 (BioGRID) [PMID 31059266].
NFX1 interacts with EIF3B (BioGRID) [PMID 31059266, 35271311]; EIF3D (BioGRID) [PMID 31059266]; EIF3F (BioGRID) [PMID 31059266]; EIF3G (BioGRID) [PMID 31059266]; EIF3H (BioGRID) [PMID 31059266]; EIF3I (BioGRID) [PMID 31059266]; EIF3K (BioGRID) [PMID 31059266]; EIF3L (BioGRID) [PMID 31059266]; EIF4E (BioGRID) [PMID 31059266]; EIF4G1 (BioGRID) [PMID 31059266]; EIF5A2 (BioGRID) [PMID 31059266]; EIF5B (BioGRID) [PMID 31059266]; EIF6 (BioGRID) [PMID 31059266]; ELAVL1 (BioGRID) [PMID 31059266]; ELAVL4 (HPRD) [PMID 15358174]; EMD (BioGRID) [PMID 31059266]; EMG1 (BioGRID) [PMID 31059266]; EPRS1 (BioGRID) [PMID 31059266]; ERH (BioGRID) [PMID 32460013]; ESR1 (IntAct/BioGRID) [PMID 31527615]; ESR2 (BioGRID) [PMID 29509190]; EXOSC10 (BioGRID) [PMID 31059266]; EXOSC2 (BioGRID) [PMID 31059266]; EXOSC4 (BioGRID) [PMID 31059266]; EXOSC6 (BioGRID) [PMID 31059266].
NFX1 interacts with EXOSC7 (BioGRID) [PMID 31059266]; EXOSC8 (BioGRID) [PMID 31059266]; EXOSC9 (BioGRID) [PMID 31059266]; FAM98A (BioGRID) [PMID 31059266]; FBXW7 (BioGRID) [PMID 33658012]; FTSJ3 (BioGRID) [PMID 31059266]; FUS (BioGRID) [PMID 31059266]; FXR1 (BioGRID) [PMID 29395067]; FXR2 (BioGRID) [PMID 29395067]; G3BP1 (BioGRID) [PMID 31059266]; GAR1 (BioGRID) [PMID 31059266]; GATAD2B (BioGRID) [PMID 31059266]; GFAP (IntAct) [PMID 32814053]; GFRAL (BioGRID) [PMID 31059266]; GLDC (BioGRID) [PMID 34244482]; GNL3 (BioGRID) [PMID 31059266]; GRN (IntAct) [PMID 32814053]; GTF3C3 (BioGRID) [PMID 31059266]; GTPBP1 (BioGRID) [PMID 31059266]; GTPBP4 (BioGRID) [PMID 31059266]; H1-10 (BioGRID) [PMID 31059266]; H2AC4 (BioGRID) [PMID 17267499]; H2AC8 (BioGRID) [PMID 17267499]; H4C1 (BioGRID) [PMID 17267499]; H4C11 (BioGRID) [PMID 17267499].
NFX1 interacts with H4C12 (BioGRID) [PMID 17267499]; H4C13 (BioGRID) [PMID 17267499]; H4C14 (BioGRID) [PMID 17267499]; H4C15 (BioGRID) [PMID 17267499]; H4C16 (BioGRID) [PMID 17267499]; H4C2 (BioGRID) [PMID 17267499]; H4C3 (BioGRID) [PMID 17267499]; H4C4 (BioGRID) [PMID 17267499]; H4C5 (BioGRID) [PMID 17267499]; H4C6 (BioGRID) [PMID 17267499]; H4C8 (BioGRID) [PMID 17267499]; H4C9 (BioGRID) [PMID 17267499]; HDLBP (BioGRID) [PMID 31059266, 36244648]; HECW2 (BioGRID) [PMID 24163370]; HNRNPA0 (BioGRID) [PMID 31059266]; HNRNPA1 (BioGRID) [PMID 31059266]; HNRNPA2B1 (BioGRID) [PMID 17267499]; HNRNPA3 (BioGRID) [PMID 31059266]; HNRNPAB (BioGRID) [PMID 31059266]; HNRNPD (BioGRID) [PMID 31059266]; HNRNPDL (BioGRID) [PMID 31059266]; HNRNPF (BioGRID) [PMID 31059266]; HNRNPH1 (BioGRID) [PMID 17267499]; HNRNPM (BioGRID) [PMID 17267499, 31059266]; HNRNPU (BioGRID) [PMID 17267499].
NFX1 interacts with HNRNPUL1 (BioGRID) [PMID 31059266]; HSD17B4 (BioGRID) [PMID 31059266]; HSPA1A (BioGRID) [PMID 17267499, 31059266]; HSPA1B (BioGRID) [PMID 17267499, 31059266]; HSPA4 (BioGRID) [PMID 31059266]; HSPA5 (BioGRID) [PMID 31059266]; HSPA6 (BioGRID) [PMID 31059266]; HSPA7 (BioGRID) [PMID 17267499, 31059266]; HSPA8 (BioGRID) [PMID 31059266]; HSPA9 (BioGRID) [PMID 31059266]; HSPD1 (BioGRID) [PMID 31059266]; HSPH1 (BioGRID) [PMID 31059266]; IGF2BP1 (BioGRID) [PMID 31059266]; IGF2BP3 (BioGRID) [PMID 31059266]; IK (BioGRID) [PMID 31059266]; ILF2 (BioGRID) [PMID 31059266]; ILF3 (BioGRID) [PMID 31059266]; IQGAP1 (BioGRID) [PMID 31059266]; IVNS1ABP (BioGRID) [PMID 31059266]; KARS1 (BioGRID) [PMID 31059266]; KCTD2 (BioGRID) [PMID 31059266]; KCTD5 (BioGRID) [PMID 31059266]; KDF1 (BioGRID) [PMID 32239614]; KHSRP (BioGRID) [PMID 31059266]; KPLCE (BioGRID) [PMID 31059266].
NFX1 interacts with KPNA2 (BioGRID) [PMID 31059266]; KPRP (BioGRID) [PMID 31059266]; KRT19 (BioGRID) [PMID 31059266]; KRT6B (BioGRID) [PMID 31059266]; KTN1 (BioGRID) [PMID 31059266]; LARP1 (BioGRID) [PMID 17267499, 31059266, 32460013]; LARP4 (BioGRID) [PMID 31059266]; LARP4B (BioGRID) [PMID 29395067, 31059266]; LCN1 (BioGRID) [PMID 31059266]; LDHA (BioGRID) [PMID 31059266]; LMNA (IntAct) [PMID 32814053]; LRPPRC (BioGRID) [PMID 31059266]; LRRC59 (BioGRID) [PMID 31059266]; LTV1 (BioGRID) [PMID 31059266]; LYAR (BioGRID) [PMID 31059266]; MAFB (BioGRID) [PMID 31059266]; MAML3 (IntAct/BioGRID) [PMID 20211142]; MAP1B (BioGRID) [PMID 31059266]; MAP3K7 (BioGRID) [PMID 31059266]; MARS1 (BioGRID) [PMID 31059266]; MATR3 (BioGRID) [PMID 17267499]; MCM3 (BioGRID) [PMID 31059266]; MEX3B (BioGRID) [PMID 29395067]; MKRN2 (BioGRID) [PMID 29395067]; MOGS (BioGRID) [PMID 31059266].
NFX1 interacts with MORF4L2 (BioGRID) [PMID 31059266]; MOV10 (BioGRID) [PMID 22658674, 29395067, 31059266]; MRM3 (BioGRID) [PMID 31059266]; MRPL1 (BioGRID) [PMID 31059266]; MRPL11 (BioGRID) [PMID 31059266]; MRPL12 (BioGRID) [PMID 31059266]; MRPL13 (BioGRID) [PMID 31059266]; MRPL14 (BioGRID) [PMID 31059266]; MRPL16 (BioGRID) [PMID 31059266]; MRPL18 (BioGRID) [PMID 31059266]; MRPL2 (BioGRID) [PMID 31059266]; MRPL20 (BioGRID) [PMID 31059266]; MRPL21 (BioGRID) [PMID 31059266]; MRPL23 (BioGRID) [PMID 31059266]; MRPL27 (BioGRID) [PMID 31059266]; MRPL3 (BioGRID) [PMID 31059266]; MRPL30 (BioGRID) [PMID 31059266]; MRPL33 (BioGRID) [PMID 31059266]; MRPL4 (BioGRID) [PMID 31059266]; MRPL41 (BioGRID) [PMID 31059266]; MRPL46 (BioGRID) [PMID 31059266]; MRPL47 (BioGRID) [PMID 31059266]; MRPL48 (BioGRID) [PMID 31059266]; MRPL58 (BioGRID) [PMID 31059266]; MRPS18A (BioGRID) [PMID 31059266].
NFX1 interacts with MRPS27 (BioGRID) [PMID 31059266]; MRPS31 (BioGRID) [PMID 31059266]; MRPS7 (BioGRID) [PMID 31059266]; MTA2 (BioGRID) [PMID 31059266]; MTDH (BioGRID) [PMID 31059266]; MTHFD1 (BioGRID) [PMID 31059266]; MTHFD1L (BioGRID) [PMID 31059266]; MTREX (BioGRID) [PMID 31059266]; MYBBP1A (BioGRID) [PMID 31059266]; MYCN (BioGRID) [PMID 35013218]; MYH9 (IntAct/BioGRID) [PMID 30021884]; NAP1L1 (BioGRID) [PMID 31059266]; NAT10 (BioGRID) [PMID 31059266]; NCL (BioGRID) [PMID 17267499, 31059266]; NKRF (BioGRID) [PMID 31059266]; NOB1 (BioGRID) [PMID 31059266]; NOP2 (BioGRID) [PMID 31059266]; NPM1 (BioGRID) [PMID 31059266]; NUDT21 (BioGRID) [PMID 31059266]; NVL (BioGRID) [PMID 31059266]; NXF1 (BioGRID) [PMID 22658674]; PA2G4 (BioGRID) [PMID 31059266]; PABPC1 (BioGRID) [PMID 17267499, 29395067, 31059266, 32460013]; PABPC3 (BioGRID) [PMID 17267499]; PABPC4 (BioGRID) [PMID 31059266, 32460013].
NFX1 interacts with PABPN1 (BioGRID) [PMID 32460013]; PARP1 (BioGRID) [PMID 31059266]; PCBP1 (BioGRID) [PMID 31059266]; PCBP2 (BioGRID) [PMID 31059266]; PCMT1 (BioGRID) [PMID 31059266]; PDHA1 (BioGRID) [PMID 31059266]; PDHB (BioGRID) [PMID 31059266]; PES1 (BioGRID) [PMID 31059266]; PGAM5 (BioGRID) [PMID 31059266]; PHB1 (BioGRID) [PMID 31059266]; PHGDH (BioGRID) [PMID 31059266]; PKM (BioGRID) [PMID 31059266]; PNO1 (BioGRID) [PMID 31059266]; POLDIP3 (BioGRID) [PMID 31059266]; POP1 (BioGRID) [PMID 31059266]; PPIA (BioGRID) [PMID 31059266]; PPP1CC (BioGRID) [PMID 31059266]; PRC1 (BioGRID) [PMID 31059266]; PRKAR1A (BioGRID) [PMID 31059266]; PRKDC (BioGRID) [PMID 31059266]; PRKN (BioGRID) [PMID 35509820]; PRMT1 (BioGRID) [PMID 31059266]; PRPF19 (BioGRID) [PMID 32460013]; PRRC2A (BioGRID) [PMID 31059266]; PRRC2C (BioGRID) [PMID 31059266].
NFX1 interacts with PSMA1 (BioGRID) [PMID 31059266]; PSMA3 (BioGRID) [PMID 31059266]; PSMA4 (BioGRID) [PMID 31059266]; PSMA5 (BioGRID) [PMID 31059266]; PSMA6 (BioGRID) [PMID 31059266]; PSMA7 (BioGRID) [PMID 31059266]; PSMB2 (BioGRID) [PMID 31059266]; PSMB5 (BioGRID) [PMID 31059266]; PSMB6 (BioGRID) [PMID 31059266]; PSMC2 (BioGRID) [PMID 31059266]; PSMC3 (BioGRID) [PMID 31059266]; PSMC4 (BioGRID) [PMID 31059266]; PSMC6 (BioGRID) [PMID 31059266]; PSMD1 (BioGRID) [PMID 31059266]; PSMD11 (BioGRID) [PMID 31059266]; PSMD12 (BioGRID) [PMID 31059266]; PSMD14 (BioGRID) [PMID 31059266]; PSMD2 (BioGRID) [PMID 31059266]; PSMD4 (BioGRID) [PMID 31059266]; PSMD7 (BioGRID) [PMID 31059266]; PSMD8 (BioGRID) [PMID 31059266]; PSPC1 (BioGRID) [PMID 35271311]; PTS (BioGRID) [PMID 31059266]; PURG (BioGRID) [PMID 33961781]; QARS1 (BioGRID) [PMID 31059266].
NFX1 interacts with RACK1 (BioGRID) [PMID 31059266]; RAF1 (BioGRID) [PMID 36244648]; RANBP10 (BioGRID) [PMID 31059266]; RANBP9 (BioGRID) [PMID 31059266]; RARA (BioGRID) [PMID 31059266]; RARS1 (BioGRID) [PMID 31059266]; RB1CC1 (BioGRID) [PMID 31059266]; RBBP4 (BioGRID) [PMID 31059266]; RBM14 (BioGRID) [PMID 31059266, 35271311]; RBM5 (BioGRID) [PMID 31059266]; RBM8A (BioGRID) [PMID 31059266, 35271311]; RBMX (BioGRID) [PMID 31059266]; RFC2 (BioGRID) [PMID 31059266]; RFC4 (BioGRID) [PMID 31059266]; RIOX2 (BioGRID) [PMID 31059266]; RMDN3 (BioGRID) [PMID 32877691]; RNF17 (BioGRID) [PMID 32460013]; RNF43 (BioGRID) [PMID 34702444]; RPL10A (BioGRID) [PMID 31059266]; RPL11 (BioGRID) [PMID 31059266]; RPL12 (BioGRID) [PMID 31059266]; RPL13 (BioGRID) [PMID 17267499]; RPL13A (BioGRID) [PMID 17267499, 31059266]; RPL15 (BioGRID) [PMID 31059266]; RPL17 (BioGRID) [PMID 17267499, 31059266].
NFX1 interacts with RPL18 (BioGRID) [PMID 31059266]; RPL18A (BioGRID) [PMID 31059266]; RPL21 (BioGRID) [PMID 31059266]; RPL22 (BioGRID) [PMID 17267499, 31059266]; RPL23 (BioGRID) [PMID 31059266]; RPL23A (BioGRID) [PMID 31059266]; RPL24 (BioGRID) [PMID 31059266]; RPL26 (BioGRID) [PMID 31059266]; RPL27 (BioGRID) [PMID 31059266]; RPL27A (BioGRID) [PMID 31059266]; RPL28 (BioGRID) [PMID 31059266]; RPL29 (BioGRID) [PMID 31059266]; RPL3 (BioGRID) [PMID 17267499, 31059266]; RPL30 (BioGRID) [PMID 31059266]; RPL31 (BioGRID) [PMID 31059266]; RPL34 (BioGRID) [PMID 31059266]; RPL35 (BioGRID) [PMID 31059266]; RPL35A (BioGRID) [PMID 31059266]; RPL36 (BioGRID) [PMID 31059266]; RPL36A (BioGRID) [PMID 31059266]; RPL37A (BioGRID) [PMID 31059266]; RPL4 (BioGRID) [PMID 31059266]; RPL5 (BioGRID) [PMID 31059266]; RPL6 (BioGRID) [PMID 17267499, 31059266]; RPL7 (BioGRID) [PMID 31059266].
NFX1 interacts with RPL7A (BioGRID) [PMID 17267499, 31059266]; RPL8 (BioGRID) [PMID 31059266]; RPL9 (BioGRID) [PMID 31059266]; RPL9P7 (BioGRID) [PMID 31059266]; RPL9P8 (BioGRID) [PMID 31059266]; RPLP0 (BioGRID) [PMID 31059266]; RPN1 (BioGRID) [PMID 31059266]; RPS10 (BioGRID) [PMID 31059266]; RPS11 (BioGRID) [PMID 31059266]; RPS12 (BioGRID) [PMID 31059266]; RPS13 (BioGRID) [PMID 31059266]; RPS14 (BioGRID) [PMID 31059266]; RPS15 (BioGRID) [PMID 31059266]; RPS15A (BioGRID) [PMID 31059266]; RPS16 (BioGRID) [PMID 31059266]; RPS17 (BioGRID) [PMID 31059266]; RPS19 (BioGRID) [PMID 17267499, 31059266]; RPS2 (BioGRID) [PMID 31059266]; RPS20 (BioGRID) [PMID 31059266, 34079125]; RPS23 (BioGRID) [PMID 31059266]; RPS24 (BioGRID) [PMID 31059266]; RPS25 (BioGRID) [PMID 31059266]; RPS26P11 (BioGRID) [PMID 31059266]; RPS27 (BioGRID) [PMID 31059266]; RPS28 (BioGRID) [PMID 31059266].
NFX1 interacts with RPS29 (BioGRID) [PMID 31059266]; RPS3 (BioGRID) [PMID 31059266]; RPS3A (BioGRID) [PMID 17267499]; RPS4X (BioGRID) [PMID 31059266]; RPS5 (BioGRID) [PMID 31059266]; RPS6 (BioGRID) [PMID 31059266]; RPS7 (BioGRID) [PMID 31059266]; RPS8 (BioGRID) [PMID 31059266]; RPS9 (BioGRID) [PMID 31059266]; RRP1 (BioGRID) [PMID 31059266]; RRP12 (BioGRID) [PMID 31059266]; RRP1B (BioGRID) [PMID 31059266]; RSL1D1 (BioGRID) [PMID 31059266]; RTRAF (BioGRID) [PMID 31059266]; RUVBL1 (BioGRID) [PMID 31059266]; RUVBL2 (BioGRID) [PMID 31059266]; S100A7 (BioGRID) [PMID 31059266]; S100A8 (BioGRID) [PMID 31059266]; S100A9 (BioGRID) [PMID 31059266]; SART1 (BioGRID) [PMID 31059266]; SERPINB12 (BioGRID) [PMID 31059266]; SF1 (BioGRID) [PMID 31059266]; SF3A2 (BioGRID) [PMID 31059266]; SF3B5 (BioGRID) [PMID 31059266]; SF3B6 (BioGRID) [PMID 31059266].
NFX1 interacts with SHMT2 (BioGRID) [PMID 22658674]; SIN3A (BioGRID) [PMID 18505829]; SKP1 (BioGRID) [PMID 31059266]; SKP2 (BioGRID) [PMID 34237211]; SLC25A11 (BioGRID) [PMID 31059266]; SLC25A3 (BioGRID) [PMID 31059266]; SLC25A5 (BioGRID) [PMID 31059266]; SLC25A6 (BioGRID) [PMID 31059266]; SLX9 (BioGRID) [PMID 31059266]; SMU1 (BioGRID) [PMID 31059266]; SND1 (BioGRID) [PMID 31059266]; SNRNP200 (BioGRID) [PMID 31059266]; SNRNP70 (BioGRID) [PMID 31059266]; SNRPD1 (BioGRID) [PMID 31059266]; SNRPE (BioGRID) [PMID 31059266]; SNRPF (BioGRID) [PMID 31059266]; SNRPG (BioGRID) [PMID 31059266]; SNU13 (BioGRID) [PMID 31059266]; SPRED1 (IntAct) [PMID 32814053]; SRP14 (BioGRID) [PMID 31059266]; SRPK1 (BioGRID) [PMID 31059266]; SRRM2 (BioGRID) [PMID 31059266]; SRSF1 (BioGRID) [PMID 32460013]; SRSF3 (BioGRID) [PMID 17267499]; SRSF4 (BioGRID) [PMID 17267499].
NFX1 interacts with SSB (BioGRID) [PMID 31059266]; STAU1 (BioGRID) [PMID 31059266, 36232890]; STRAP (BioGRID) [PMID 31059266]; SUB1 (BioGRID) [PMID 31059266]; SUN2 (BioGRID) [PMID 31059266]; SYNCRIP (BioGRID) [PMID 29395067, 31059266]; TAB1 (BioGRID) [PMID 31059266]; TASOR2 (BioGRID) [PMID 17267499]; TBL2 (BioGRID) [PMID 31059266]; TENT5A (IntAct/BioGRID) [PMID 26496610]; TGM1 (BioGRID) [PMID 31059266]; TNFRSF1B (BioGRID) [PMID 33961781]; TOP3B (BioGRID) [PMID 35748872]; TRIM21 (BioGRID) [PMID 31059266]; TRIM28 (BioGRID) [PMID 31059266]; TRIM36 (BioGRID) [PMID 34079125]; TSC1 (IntAct) [PMID 32814053]; TSR1 (BioGRID) [PMID 31059266]; TUBA1B (BioGRID) [PMID 31059266]; TXN (BioGRID) [PMID 31059266]; U2AF2 (BioGRID) [PMID 31059266]; UBC (BioGRID) [PMID 28190767]; UBE2D2 (IntAct) [PMID 19690564]; UBE2N (IntAct/BioGRID) [PMID 19690564]; UBE2O (BioGRID) [PMID 36273042].
NFX1 interacts with UBTF (BioGRID) [PMID 31059266]; UPF1 (BioGRID) [PMID 31059266]; USP15 (BioGRID) [PMID 31059266]; USP39 (BioGRID) [PMID 31059266]; USP9X (BioGRID) [PMID 17267499, 31059266]; VCP (BioGRID) [PMID 31059266]; WDR26 (BioGRID) [PMID 31059266]; XPO1 (BioGRID) [PMID 26673895]; XRCC5 (BioGRID) [PMID 31059266]; XRCC6 (BioGRID) [PMID 31059266]; XRN2 (BioGRID) [PMID 31059266]; YBX1 (BioGRID) [PMID 17267499, 31059266]; YTHDC2 (BioGRID) [PMID 31059266]; YTHDF2 (BioGRID) [PMID 31059266]; YWHAE (BioGRID) [PMID 31059266]; YWHAQ (BioGRID) [PMID 31059266]; YWHAZ (BioGRID) [PMID 31059266]; ZC3H15 (BioGRID) [PMID 31059266]; ZC3HAV1 (BioGRID) [PMID 29395067]; ZNF263 (IntAct/BioGRID) [PMID 28514442, 33961781]; ZNF768 (BioGRID) [PMID 31059266]; ZRANB1 (BioGRID) [PMID 35944360]; ZRANB2 (BioGRID) [PMID 31059266].